Organism: Homo sapiens
Source: Harmonizome dataset GO Biological Process Annotations 2025
Set type: biological process
Association: gene-biological process associations from curated gene annotations
Measurement: association by literature curation

Genes (19):
APP, CAMK2A, CASK, CHRNB4, DYSF, FER1L5, FLOT1, FMR1, HCRT, KCNMB4, MCTP1, MCTP2, MEF2C, MYOF, OTOF, RIMS1, SNCAIP, SYN1, TSPOAP1

Gene set: regulation of neurotransmitter transport
Any process that modulates the frequency, rate or extent of the directed movement of a neurotransmitter into, out of or within a cell, or between cells, by means of some agent such as a transporter or pore. (Gene Ontology, GO_0051588)
Link: http://amigo.geneontology.org/amigo/term/GO:0051588
